Organism: Homo sapiens
Source: miEAA, NPInter precursor

microRNAs (4):
- hsa-mir-181d
- hsa-mir-320a
- hsa-mir-448
- hsa-mir-6807

microRNA set: NONHSAG055332
